Organism: Homo sapiens
Source: DisGeNET, all sources
Class: Neoplastic Process

Score below 0.1, mostly text-mined (8):
- CDKN1B (cyclin dependent kinase inhibitor 1B)
- CKS1B (CDC28 protein kinase regulatory subunit 1B)
- MET (MET proto-oncogene, receptor tyrosine kinase)
- PIK3CA (phosphatidylinositol-4,5-bisphosphate 3-kinase catalytic subunit alpha)
- SKP2 (S-phase kinase associated protein 2)
- ARID1A (AT-rich interaction domain 1A)
- CIB1 (calcium and integrin binding 1)
- CKS1BP7 (CDC28 protein kinase regulatory subunit 1B pseudogene 7)

Disease: Cystadenofibroma
UMLS: C0334317
